Relations of Homo sapiens ANGPTL1 in MSigDB transcription factor motif sets, through Pathway Commons

ANGPTL1 has its expression controlled by ETS2; FOXA1; FOXA2; FOXD3; FOXF2; FOXJ1; FOXJ2; FOXQ1; GCM1; HLF; HNF1A; NFIL3; SPI1; STAT4; STAT6; TAL1; TCF3; TCF4.